MP_DECREASED_KIDNEY_APOPTOSIS
Mus musculus, MSigDB 2026.2.Mm, Mammalian Phenotype Ontology

decrease in the number of cells of the kidney undergoing programmed cell death

Exact source: MP:0011371

Members (10):
- Agtr2 (angiotensin II receptor, type 2)
- Dapk1 (death associated protein kinase 1)
- Dnase1 (deoxyribonuclease I)
- Nox4 (NADPH oxidase 4)
- Parp1 (poly (ADP-ribose) polymerase family, member 1)
- Sh3yl1 (Sh3 domain YSC-like 1)
- Smad3 (SMAD family member 3)
- Sostdc1 (sclerostin domain containing 1)
- Thbs1 (thrombospondin 1)
- Wdr83 (WD repeat domain containing 83)
